autosomal recessive intellectual developmental disorder 73
Homo sapiens, Alliance of Genome Resources disease annotations

An autosomal recessive intellectual developmental disorder that is characterized by global developmental delay with hypotonia and mildly delayed walking, impaired intellectual development with poor or absent speech, and mildly dysmorphic features and that has material basis in homozygous mutation in the NAA20 gene on chromosome 20p11.

Identifier: DOID:0081233
Synonyms: MRT73
Parent terms: is a autosomal recessive intellectual developmental disorder; is a Muscle Hypotonia
Evidence codes: IAGP association of genotype and phenotype

Associated genes (1):
- NAA20 (N-alpha-acetyltransferase 20, NatB catalytic subunit): implicated, IAGP
